Organism: Canis lupus familiaris
Source: Gene Ontology annotations
Aspect: biological process
Evidence codes: IEA electronic annotation

Genes annotated directly (1):
- SAMHD1 (SAM and HD domain containing deoxynucleoside triphosphate triphosphohydrolase 1): involved in, IEA

GO term: dATP catabolic process
The chemical reactions and pathways resulting in the breakdown of dATP, deoxyadenosine triphosphate (2'-deoxyadenosine 5'-triphosphate).
Identifier: GO:0046061
Synonyms: dATP breakdown; dATP catabolism; dATP degradation
Parent terms: is a purine deoxyribonucleotide catabolic process; is a deoxyribonucleoside triphosphate catabolic process; is a purine deoxyribonucleoside triphosphate catabolic process; is a dATP metabolic process
